# positive regulation of G1 to G0 transition

Organism: Caenorhabditis elegans
Source: Gene Ontology annotations
Aspect: biological process
Evidence codes: IGI genetic interaction; IMP mutant phenotype

Any process that activates or increases the frequency, rate or extent of G1 to G0 transition.

Genes annotated directly (2):
- cki-1 (Cyclin-dependent kinase inhibitor 1): involved in, IGI with cdc-14 PMID:15247923; IMP PMID:15247923; IGI with nhr-67 (occurs in anchor cell; happens during mitotic G1 phase) PMID:26506306; IMP PMID:9716524
- cdc-14 (Tyrosine-protein phosphatase cdc-14): involved in, IGI with cki-1 PMID:15247923; IGI with cye-1 PMID:15247923; IGI with lin-35 PMID:15247923; IMP PMID:15247923

Identifier: GO:1903452
Synonyms: positive regulation of establishment of cell quiescence; positive regulation of G1/G0 transition; up regulation of establishment of cell quiescence; up regulation of G1 to G0 transition; up regulation of G1/G0 transition; up-regulation of establishment of cell quiescence
Parent terms: is a positive regulation of cell cycle process; is a regulation of G1 to G0 transition
Regulates: positively regulates G1 to G0 transition
